TRAPPC3
Homo sapiens, miEAA, NPInter mature

microRNAs (16):
hsa-miR-4304 hsa-miR-621 hsa-miR-4286 hsa-miR-3128 hsa-miR-637 hsa-miR-631 hsa-miR-424-3p hsa-miR-149-3p hsa-miR-875-3p hsa-miR-1180-3p hsa-miR-548o-3p hsa-miR-769-3p hsa-miR-592 hsa-miR-597-5p hsa-miR-221-3p hsa-miR-892b
